Disease: Benign Familial Hematuria 2
Species: Homo sapiens
Database: Rat Genome Database disease ontology annotations
Description: A benign familial hematuria caused by heterozygous mutation in the COL4A3 gene on chromosome 2q36.
Identifier: DOID:9003097
Synonyms: BFH2
Parent terms: is a benign familial hematuria
Evidence codes: IAGP association of genotype and phenotype

Genes annotated directly (1):
- COL4A3 (collagen type IV alpha 3 chain): IAGP from OMIM; IAGP from ClinVar PMID:12028435; IAGP from ClinVar PMID:25741868
